Organism: Rattus norvegicus
Source: Rat Genome Database disease ontology annotations
Evidence codes: ISO sequence orthology

Genes annotated directly (1):
- Flna (filamin A): ISO from OMIM; ISO from ClinVar PMID:10982489; ISO PMID:16835913

Disease: frontometaphyseal dysplasia 1
A frontometaphyseal dysplasia characterized by generalized skeletal dysplasia, deafness, and urogenital defects that has material basis in homozygous or hemizygous mutation in FLNA on chromosome Xq28.
Identifier: DOID:0111786
Synonyms: FMD1
Parent terms: is a X-linked recessive disease; is a frontometaphyseal dysplasia
